Pou3f2 (POU domain, class 3, transcription factor 2)
Mus musculus, TransmiR v3, ChIP-seq

Level 1: binding at a predicted promoter (21):
mmu-mir-101c mmu-mir-1192 mmu-mir-135a-2 mmu-mir-135b mmu-mir-1897 mmu-mir-1927 mmu-mir-3095 mmu-mir-342 mmu-mir-344-2 mmu-mir-344g mmu-mir-5098 mmu-mir-5124a mmu-mir-6236 mmu-mir-6540 mmu-mir-6896 mmu-mir-6907 mmu-mir-7054 mmu-mir-7082 mmu-mir-8120 mmu-mir-9-2 mmu-mir-9b-2

Level 2: binding at a promoter supported by high-throughput data (11):
mmu-mir-6990, mmu-mir-1839, mmu-let-7c-2, mmu-mir-137, mmu-mir-7016, mmu-mir-6941, mmu-mir-6979, mmu-mir-6405, mmu-mir-343, mmu-mir-7651, mmu-let-7b
